# solute:inorganic anion antiporter activity

Organism: Gallus gallus
Source: Gene Ontology annotations
Aspect: molecular function
Evidence codes: IEA electronic annotation; ISS sequence or structural similarity

Enables the transfer of a solute or solutes from one side of a membrane to the other according to the reaction: inorganic anion(out) + solute(in) = inorganic anion (in) + solute(out).

Genes annotated directly (1):
- SLC4A1 (solute carrier family 4 member 1): enables, IEA; ISS

Genes annotated directly: enables, IEA (15):
- SLC25A14 (solute carrier family 25 member 14)
- SLC25A30 (solute carrier family 25 member 30)
- SLC26A1 (solute carrier family 26 member 1)
- SLC26A2 (solute carrier family 26 member 2)
- SLC26A6 (solute carrier family 26 member 6)
- SLC26A9 (solute carrier family 26 member 9)
- SLC4A10 (solute carrier family 4 member 10)
- SLC4A11 (solute carrier family 4 member 11)
- SLC4A2 (solute carrier family 4 member 2)
- SLC4A3 (solute carrier family 4 member 3)
- SLC4A4 (solute carrier family 4 member 4)
- SLC4A5 (solute carrier family 4 member 5)
- SLC4A7 (solute carrier family 4 member 7)
- SLC4A8 (solute carrier family 4 member 8)
- SLC4A9 (solute carrier family 4 member 9)

Further genes annotated to more specific terms (12):
CLCN3, CLCN7, LOC100859549, SLC25A25, SLC26A11, SLC26A3, SLC26A4, SLC26A5, SLC26A7, SLC26A8, SLC37A1, SLC37A4

Identifier: GO:0005452
Synonyms: inorganic anion exchanger activity
Parent terms: is a antiporter activity
Child terms with annotated genes: organophosphate:phosphate antiporter activity (3); chloride:proton antiporter activity (2); chloride:bicarbonate antiporter activity (17); sulfate:chloride antiporter activity (2); oxalate:chloride antiporter activity (1)
